Disease: X-linked infantile spasms
Species: Homo sapiens
Database: DisGeNET, all sources
UMLS: C4552072
Class: Disease or Syndrome

Score 0.3 or more (8):
- ARX (aristaless related homeobox)
- GNAO1 (G protein subunit alpha o1)
- SCN1A (sodium voltage-gated channel alpha subunit 1)
- HCN1 (hyperpolarization activated cyclic nucleotide gated potassium channel 1)
- CAMK2G (calcium/calmodulin dependent protein kinase II gamma)
- DNM1 (dynamin 1)
- PIGQ (phosphatidylinositol glycan anchor biosynthesis class Q)
- SIK1 (salt inducible kinase 1)

Score 0.1 to 0.3 (12):
CDKL5, STXBP1, KCNQ2, SCN8A, SPTAN1, NECAP1, SLC25A22, CACNA2D2, ARHGEF15, UBA5, NPHP3-ACAD11, SCN1A-AS1

Score below 0.1, mostly text-mined (33):
- SCN2A (sodium voltage-gated channel alpha subunit 2)
- WWOX (WW domain containing oxidoreductase)
- PCDH19 (protocadherin 19)
- KCNT1 (potassium sodium-activated channel subfamily T member 1)
- PLCB1 (phospholipase C beta 1)
- ACTB (actin beta)
- ATP1A3 (ATPase Na+/K+ transporting subunit alpha 3)
- COX8A (cytochrome c oxidase subunit 8A)
- DLG3 (discs large MAGUK scaffold protein 3)
- ERBB4 (erb-b2 receptor tyrosine kinase 4)
- GABRB3 (gamma-aminobutyric acid type A receptor subunit beta3)
- HNRNPU (heterogeneous nuclear ribonucleoprotein U)
- NEUROD2 (neuronal differentiation 2)
- NSF (N-ethylmaleimide sensitive factor, vesicle fusing ATPase)
- SCN1B (sodium voltage-gated channel beta subunit 1)
- SCN3A (sodium voltage-gated channel alpha subunit 3)
- TRIO (trio Rho guanine nucleotide exchange factor)
- KCNAB1 (potassium voltage-gated channel subfamily A regulatory beta subunit 1)
- CASK (calcium/calmodulin dependent serine protein kinase)
- ZNHIT3 (zinc finger HIT-type containing 3)
- ZEB2 (zinc finger E-box binding homeobox 2)
- SRGAP3 (SLIT-ROBO Rho GTPase activating protein 3)
- DMXL2 (Dmx like 2)
- SRGAP2 (SLIT-ROBO Rho GTPase activating protein 2)
- SMUG1 (single-strand-selective monofunctional uracil-DNA glycosylase 1)
- BSCL2 (BSCL2 lipid droplet biogenesis associated, seipin)
- CYFIP2 (cytoplasmic FMR1 interacting protein 2)
- PIGP (phosphatidylinositol glycan anchor biosynthesis class P)
- LIPT1 (lipoyltransferase 1)
- CCDC88A (coiled-coil and HOOK domain protein 88A)
- TBC1D24 (TBC1 domain family member 24)
- BRAT1 (BRCA1 associated ATM activator 1)
- KLHL17 (kelch like family member 17)
